Cell type: Smooth muscle cell, Blood vessel
Species: Homo sapiens
Database: CellMarker 2.0
Cell Ontology: CL:0000192
Papers: Short-term mechanical stretch fails to differentiate human adipose-derived stem cells into cardiovascular cell phenotypes. Biomedical engineering online 2014 (PMID 24885410) | Single-cell RNA sequencing reveals the cellular heterogeneity of aneurysmal infrarenal abdominal aorta. Cardiovascular research 2020 (PMID 32678909) | Microanatomy of the Human Atherosclerotic Plaque by Single-Cell Transcriptomics. Circulation research 2020 (PMID 32981416) | Single-cell analysis of mouse and human prostate reveals novel fibroblasts with specialized distribution and microenvironment interactions. The Journal of pathology 2021 (PMID 34173975) | hiPSC Modeling of Lineage-Specific Smooth Muscle Cell Defects Caused by TGFBR1A230T Variant, and Its Therapeutic Implications for Loeys-Dietz Syndrome. Circulation 2021 (PMID 34346740)
Tissue: Blood vessel
Condition: normal

Marker genes (8):
- MYH11 (myosin heavy chain 11): experiment (PMID 32981416)
- SM22α: experiment (PMID 32678909, 34346740)
- NOTCH3 (notch receptor 3): experiment (PMID 32981416)
- ACTA2 (actin alpha 2, smooth muscle): experiment (PMID 32678909)
- MCAM (melanoma cell adhesion molecule): experiment (PMID 34173975)
- MYOCD (myocardin): experiment (PMID 34346740)
- TAGLN (transgelin): experiment (PMID 32678909)
- CNN1 (calponin 1): experiment (PMID 34346740)
